Organism: Mus musculus
Source: Mouse Genome Informatics, Mammalian Phenotype annotations of single-gene genotypes

Genes whose perturbation gives this phenotype (15):
- Rps9 (ribosomal protein S9): Rps9<tm1.1Geno>/Rps9<tm1.1Geno> PMID:35235349
- Plin1 (perilipin 1): Plin1<tm1Chan>/Plin1<tm1Chan> PMID:11101849
- Ptpn1 (protein tyrosine phosphatase, non-receptor type 1): Ptpn1<tm1Bbk>/Ptpn1<tm1Bbk> PMID:10891488
- Nr1h4 (nuclear receptor subfamily 1, group H, member 4): Nr1h4<tm1.1Mbj>/Nr1h4<tm1.1Mbj> PMID:23700488
- Rps6kb1 (ribosomal protein S6 kinase B1): Rps6kb1<tm1Nte>/Rps6kb1<tm1Nte> PMID:28178239
- Gnas (GNAS complex locus): Gnas<tm1Kel>/Gnas<+> PMID:15273686; Gnas<tm1Lsw>/Gnas<+> PMID:10712433
- Sprtn (SprT-like N-terminal domain): Sprtn<tm1Yjm>/Sprtn<tm1Yjm> PMID:25501849
- Gcgr (glucagon receptor): Gcgr<tm1Mjch>/Gcgr<tm1Mjch> PMID:12552113
- Bscl2 (BSCL2 lipid droplet biogenesis associated, seipin): Bscl2<tm1.1Lchan>/Bscl2<tm1.1Lchan> PMID:22269949; Bscl2<tm1Geno>/Bscl2<tm1Geno> PMID:23680914
- Ppard (peroxisome proliferator activator receptor delta): Ppard<tm1.1Rev>/Ppard<tm1.1Rev> PMID:11756685
- Rbl1 (RB transcriptional corepressor like 1): Rbl1<tm1Mru>/Rbl1<tm1Mru> PMID:16271529
- Lpin1 (lipin 1): Lpin1<fld>/Lpin1<fld> PMID:10884287
- Taf7l (TATA-box binding protein associated factor 7 like): Taf7l<tm1.1Jw>/Y PMID:24876128
- Npr3 (natriuretic peptide receptor 3): Npr3<tm1Unc>/Npr3<tm1Unc> PMID:22307324
- Id2 (inhibitor of DNA binding 2): Id2<tm1Ago>/Id2<tm1Ago> PMID:18562627

Phenotype: decreased interscapular fat pad weight
less than average weight of the encapsulated adipose tissue located between the scapulae
Identifier: MP:0009295
Synonyms: decreased interscapular fat depot weight; reduced interscapular fat depot weight; reduced interscapular fat pad weight
Parent terms: is a abnormal interscapular fat pad morphology
